Set: mantle zone of r10Ve
Species: Mus musculus
Database: Enrichr library Allen Brain Atlas
Set type: genes expressed above or below the brain average in a brain structure
Resource: http://www.brain-map.org/

Up-regulated or higher (301):
Nfam1, Patl2, Ccdc158, Afm, Taar9, Glud1, Marchf3, Best2, Rgn, Fn1, Taf4b, Bst1, Il36b, Klkb1, Fbln2, Topors, Robo4, Bpifa1, Fam111a, Tssk2, Tmprss4, Dock7, Btc, Sesn2, Gfus,
Gata5, Cyp2r1, Slc18a3, Oip5, Svep1, Tmem171, Osbpl1a, Mbd3l1, C12ORF66, Vsig10l, Herc6, ZNF595, Scara5, Oas1b, Chrnb1, Iqcf5, Rdh12, Tbx6, ZNF729, Ttc24, Gpr21, Cldn16, Cox18, Tex9, Ptgfr,
Lyg1, Slc13a3, Ggn, Morc4, Slc43a1, Entpd5, Slco1c1, C9ORF85, C12ORF73, Gas2, ZNF438, F2rl2, Agpat2, Igfbp3, Zan, Rilp, Glyat, Taf2, Stat5a, Dis3l, Ffar2, Hus1, Nrtn, Uba1, Krt81,
Cep70, Iqsec3, Clec12a, Btg4, Cnot6, Pglyrp1, Angptl7, Slamf1, Gzmk, Grik4, Papolb, Vpreb3, Cd177, Tbc1d16, Epha2, Adam7, Arl9, Rnase11, Traf3ip2, C7ORF25, Eya3, Ppil1, Ebf1, Hoxb5, Cenpp,
Adap2, Chrna9, Eya4, Ino80c, Tmem168, Prim1, Ubxn7, Ctnna3, Arhgap30, Spata22, C11ORF70, Glod5, Adamts6, Pkd1l3, Erich6b, Dnai2, Cldn17, Neurl3, Zfp516, Intu, Gdpd3, Ctsk, Folr1, Lpar6, Nipal4,
Cop1, Tmem181a, Chrne, Uba7, Zfp354c, Six5, Mov10l1, Iqch, Kl, Pipox, Cenpk, Gdf15, Etv4, Prss35, Tmc7, Sumo3, Cavin4, Ptpn7, Dcaf4, Stk36, Ca13, Mrgprd, C16ORF95, Oit3, Msh4,
Ripk4, Ccdc82, Smyd1, Ubac1, Troap, Pgpep1, Zc3h8, Tnfsf13b, Matcap1, Pcsk4, Cutc, Aif1, Hars2, Fzd4, Fam76b, Cep68, Trpc7, TMEM110-MUSTN1, Hp, Prf1, Sema5b, Msx1, Stk4, Nphs2, Fiz1,
Clec1a, Slc27a2, Nsun6, Gcc2, Jpt2, Krt5, Adamts5, Slc40a1, Tc2n, Nup210l, Polm, Pla2g12a, Prox2, Spz1, Ptprcap, Mrm2, Tinag, Timm17a, Rhod, Elmo3, Slc6a16, Usp25, Ermap, Svopl, Lrrc34,
Mrm1, Sox14, Kcna7, Mrrf, Abcc9, Thumpd2, Runx3, Hoxc9, Spata20, Phox2b, Wdr41, Ankrd60, Pds5b, Tomm40, Zbtb49, Lcn6, Hsd17b1, Igsf1, C12ORF71, Xkr8, Suox, Sec31b, Shc4, Prss42, Pfkfb1,
Mr1, Hoxb6, AKR1C4, Slc46a2, ADH1C, KIAA0825, Kctd5, Gen1, Sdcbp2, Pcdh9, Upk3b, Slc25a35, Etv3, Cblif, Dab2, Pax8, Adam28, HIST2H2BF, Zkscan2, Pnliprp1, Lrriq4, Txnrd3, Plin4, Guca1a, Wfdc9,
C14ORF39, H2aj, Or13d1, Nrm, Gstcd, Pawr, C1ORF100, Cbx1, Tram1l1, Bmx, C9ORF89, Tmed6, Gkn1, Polg2, Ascc3, Tshb, Hoxc4, Acoxl, Plin2, C11ORF84, Sart1, Spns3, C18ORF25, TAS2R41, Prpf3,
Lsm6, Kcnk5, Shcbp1, Zbtb39, Itgbl1, Hoxa2, Bloc1s1, Tafa4, Cep57, Tcp11x2, Art5, Lypd4, Slc7a13, Slc26a7, Alox15, Cgn, C17ORF97, Fam170a, Bgn, Chrdl1, Sap18, Fen1, Nrf1, Ido1, Pgs1,
Arsi

Down-regulated or lower (300):
Tef Snurf Atp5pd Rpl11 Eif3l Hbs1l Exosc2 Pafah1b2 Senp2 Amfr Snd1 Kbtbd4 Mrps26 Rps15a C19ORF53 Ctsh Arhgef18 Aip Chl1 Trim39 Fga Acsl5 Ppp1r9a ZNF236 Thoc3
Rab27b Cyth2 Tmbim6 Vstm2b Hsp90aa1 Cldn5 Guk1 Polb Elf2 Irak1 Gramd1a Mical2 Tmx2 C5ORF30 Mpv17l2 Men1 Fkbp3 Eif4e3 Tmem183a Gabrb2 Nob1 Scyl1 Luc7l Rfwd3 Prickle2
Mdm4 Enox1 Rpl13a Commd10 Slc4a1ap Dnajc21 Atp6v0b Tcta B3galnt1 Psma5 C6ORF222 Pcbp4 Ntsr2 Flad1 Swi5 Dync1li1 Nfu1 Ptpn5 Rpap3 Serbp1 Rnasek Sncb Trim32 Sim2 Dnajc15
Reps1 Fmo2 Vps33a St18 Atp11b Pank1 Elf1 Mrps27 Camsap2 Lhfpl4 Fabp3 Kcnk18 Fbxo9 Lactb2 Fgf3 Brms1l Vps53 Tbc1d13 Mpdu1 Or4q3 Smarcd3 Pfkm Palm Cirsr Prph
Eif3i Mansc1 Blcap Pnma2 Dnajc10 Aimp1 Eif5a Wdr5 Adgrg1 Ppp4r4 Ctps1 Kremen1 Dcaf12 Fxr1 Rab3gap1 Trpt1 Ebi3 Klhl20 Creb3 Gart Eea1 Spcs1 Il4 Mcph1 Phf12
N4bp2l2 Snx12 Ankrd46 Slc1a2 Grn Slc35d3 Tubg2 Erc2 Actg1 Fam110a Cyc1 Nell2 Cdc42ep2 Atp6v0d1 Usp4 Tnfaip8l1 Phyhipl Ncoa3 Cnpy3 Zfp830 Zfp410 Ndel1 Adipoq Ergic1 Slc39a10
Tnr Zfp661 Tmem63b Nup88 Golm2 Klf7 Txndc5 Tmem219 Bag2 Snrpb2 Zwint Plekha7 Dvl1 Trafd1 Smg7 Wdr48 Kansl1 Bbs2 Tecr Abhd16a Apbb3 Fry Rab11fip4 Slc35f4 Use1
Lamp1 Mis12 Gabra1 Rpl13 Pdxk Ehhadh Rnf180 Selenow Rtl6 Mrpl12 Herc1 Rchy1 Mrpl21 Fkbp1a Col6a2 Pdcl2 Gps1 App Mapk9 Ube2k Npepps Anapc4 Fam135a Pip4k2b Rab11fip3
Ppp1r11 Rab24 Atp5pb Marchf6 Flrt1 Ttc5 Btg2 Arl2bp Mdh2 Tle3 Atp6v1e1 Ercc1 Cnot1 Ern1 Mpi Cort Kti12 Uqcrc1 Ddx24 Rps11 Cer1 Aamp Vti1b Sfxn2 Atxn7
Spryd3 Ube2q2 ZNF780A Anks4b Sfi1 Atad1 Rpl19 Mrpl4 Mrps31 Arid1b Wrnip1 Lmtk3 P4ha2 Rarg Arhgap21 Rtn1 Cav3 Enpp3 Bex1 Cct5 Ubxn6 Srp72 Mat2a Aire Ca4
Dmtf1 Cbx7 Lrrc45 Got1 Lrat Phlda1 Comt Gnl3l Eif2s1 Pja2 Mea1 Dclre1b Dusp19 Upf1 Bbs4 C7ORF43 Rps21 Lmbr1 Prr12 Cyp46a1 C6ORF62 Prpf18 Dctn3 ZNF804B Snrpn
Tmem38a Mid1 Cert1 RSPH3 Atp6ap1 Arl6ip5 Bzw1 Armcx2 Tspoap1 Zmynd11 Lrrc41 Dynlrb1 Rbm38 Bod1 Pkm Mau2 Otos Clp1 Foxo3 Csnk1e Lonp1 Rbm34 Tmeff2 Sfxn3 C12ORF10
